HHIP
Homo sapiens, miEAA, NPInter mature

microRNAs (37):
hsa-miR-106a-3p, hsa-miR-1253, hsa-miR-126-3p, hsa-miR-1270, hsa-miR-1276, hsa-miR-1288-3p, hsa-miR-1299, hsa-miR-130a-3p, hsa-miR-143-3p, hsa-miR-153-3p, hsa-miR-183-3p, hsa-miR-203a-3p, hsa-miR-223-3p, hsa-miR-23a-3p, hsa-miR-23b-3p, hsa-miR-297, hsa-miR-3123, hsa-miR-3130-3p, hsa-miR-329-3p, hsa-miR-362-3p, hsa-miR-4311, hsa-miR-4314, hsa-miR-448, hsa-miR-489-3p, hsa-miR-495-3p,
hsa-miR-496, hsa-miR-499a-3p, hsa-miR-516b-3p, hsa-miR-518c-3p, hsa-miR-548i, hsa-miR-551b-3p, hsa-miR-580-3p, hsa-miR-583, hsa-miR-620, hsa-miR-628-3p, hsa-miR-875-3p, hsa-miR-944
